Phenotype: abnormal trabecular bone morphology
Species: Mus musculus
Database: Mouse Genome Informatics, Mammalian Phenotype annotations of single-gene genotypes
Description: any structural anomaly of bone that has a lattice-like or spongy structure; it is highly vascular and contains intercommunicating spaces filled with bone marrow
Identifier: MP:0000130
Synonyms: abnormal cancellous bone morphology; abnormal spongy bone morphology; abnormal spongy spongiosa morphology; abnormal spongy substance morphology; abnormal substantia trabecularis morphology
Parent terms: is a abnormal bone structure
Child terms with annotated genes: abnormal trabecular bone thickness (99); abnormal bone trabecula morphology (139); abnormal trabecular bone mass (45); abnormal trabecular bone volume (110); abnormal trabecular bone connectivity density (27); abnormal bone trabecular spacing (52)

Genes whose perturbation gives this phenotype (140):
- Tob2 (transducer of ERBB2, 2): Tob2<tm1Tya>/Tob2<tm1Tya> PMID:18358842
- Msx2 (msh homeobox 2): Msx2<tm1Rilm>/Msx2<tm1Rilm> PMID:10742104
- Vdr (vitamin D (1,25-dihydroxyvitamin D3) receptor): Vdr<tm1Ska>/Vdr<tm1Ska> PMID:9241280
- Mmp2 (matrix metallopeptidase 2): Mmp2<tm1Ito>/Mmp2<tm1Ito> PMID:17400654
- Nos2 (nitric oxide synthase 2, inducible): Nos2<tm1Mrl>/Nos2<tm1Mrl> PMID:18433298
- Sgpl1 (sphingosine phosphate lyase 1): Sgpl1<Gt(OST58278)Lex>/Sgpl1<Gt(OST58278)Lex> PMID:19119317
- Bgn (biglycan): Bgn<tm1Mfy>/Y PMID:9731537
- Scube2 (signal peptide, CUB domain, EGF-like 2): Scube2<tm1.1Rbya>/Scube2<tm1.1Rbya> PMID:25639508
- Prkd3 (protein kinase D3): Prkd3<Gt(OST191038)Lex>/Prkd3<Gt(OST191038)Lex>
- Dmd (dystrophin, muscular dystrophy): Dmd<em1Wehi>/Y PMID:38602028
- Calca (calcitonin/calcitonin-related polypeptide, alpha): Calca<tm1Rfg>/Calca<tm1Rfg> PMID:12488435
- Sfrp1 (secreted frizzled-related protein 1): Sfrp1<tm1Bsk>/Sfrp1<tm1Bsk> PMID:14976225
- Papss2 (3'-phosphoadenosine 5'-phosphosulfate synthase 2): Papss2<bm>/Papss2<bm> PMID:5713631
- Col11a1 (collagen, type XI, alpha 1): Col11a1<cho>/Col11a1<cho> PMID:4100752
- Fgfr2 (fibroblast growth factor receptor 2): Fgfr2<tm3.1Cxd>/Fgfr2<+> PMID:18242159
- Ocln (occludin): Ocln<Gt(ROSA)39Tshi>/Ocln<Gt(ROSA)39Tshi> PMID:16679411; Ocln<tm1Tshi>/Ocln<tm1Tshi> PMID:16679411
- Nos1 (nitric oxide synthase 1, neuronal): Nos1<tm1Plh>/Nos1<tm1Plh> PMID:15297441
- Ebf1 (early B cell factor 1): Ebf1<tm1Rug>/Ebf1<tm1Rug> PMID:19130908
- Col10a1 (collagen, type X, alpha 1): Col10a1<tm1Ksec>/Col10a1<tm1Ksec> PMID:9015315; Col10a1<tm1Bhr>/Col10a1<tm1Bhr> PMID:10811836
- Kl (klotho): Kl<tm1Lex>/Kl<tm1Lex>; Kl<kl>/Kl<kl> PMID:10430604
- Gulo (gulonolactone (L-) oxidase): Gulo<sfx-2J>/Gulo<sfx-2J>
- Col1a1 (collagen, type I, alpha 1): Col1a1<m1Btlr>/Col1a1<m1Btlr> PMID:28916811
- Adamtsl2 (ADAMTS-like 2): Adamtsl2<stb>/Adamtsl2<stb> PMID:5713631
- Jdp2 (Jun dimerization protein 2): Jdp2<tm1Aki>/Jdp2<tm1Aki> PMID:23200825
- P3h1 (prolyl 3-hydroxylase 1): P3h1<tm1Dgen>/P3h1<tm1Dgen> PMID:20363744; P3h1<tm1.1Brle>/P3h1<tm1.1Brle> PMID:24465224
- Crtap (cartilage associated protein): Crtap<tm1Brle>/Crtap<tm1Brle> PMID:17055431
- Tmem64 (transmembrane protein 64): Tmem64<Gt(SYA242)Byg>/Tmem64<Gt(SYA242)Byg> PMID:23395171
- Igf1 (insulin-like growth factor 1): Igf1<tm1Arge>/Igf1<tm1Arge> PMID:11133160
- Ano6 (anoctamin 6): Ano6<tm1Avor>/Ano6<tm1Avor> PMID:22936354
- Ighm (immunoglobulin heavy constant mu): Ighm<tm1Cgn>/Ighm<tm1Cgn> PMID:17202317
- Hspg2 (perlecan (heparan sulfate proteoglycan 2)): Hspg2<tm1Rdgr>/Hspg2<tm1Rdgr> PMID:17213231
- Tcirg1 (T cell, immune regulator 1, ATPase, H+ transporting, lysosomal V0 protein A3): Tcirg1<M1Jeau>/Tcirg1<+> PMID:21305608
- Acan (aggrecan): Acan<cmd>/Acan<cmd>
- Pthlh (parathyroid hormone-like peptide): Pthlh<tm1Hmk>/Pthlh<tm1Hmk> PMID:11994406; Pthlh<tm1Hmk>/Pthlh<+> PMID:16138191; Pthlh<tm1Fbe>/Pthlh<tm1Fbe> PMID:11760831; 1 more
- Sost (sclerostin): Sost<tm1Paz>/Sost<tm1Paz> PMID:18269310; Sost<tm1(KOMP)Vlcg>/Sost<tm1(KOMP)Vlcg> PMID:22886088; Sost<tm1(KOMP)Vlcg>/Sost<tm1(KOMP)Vlcg> PMID:20952383
- Fam20c (FAM20C, golgi associated secretory pathway kinase): Fam20c<tm1Lex>/Fam20c<tm1Lex> PMID:22732358
- Fblim1 (filamin binding LIM protein 1): Fblim1<tm1.1Chen>/Fblim1<tm1.1Chen> PMID:22556421
- Esrra (estrogen related receptor, alpha): Esrra<tm1Vgi>/Esrra<tm1Vgi> PMID:20519122
- Mepe (matrix extracellular phosphoglycoprotein with ASARM motif (bone)): Mepe<tm1Tbrw>/Mepe<+> PMID:12421822
- Pgr (progesterone receptor): Pgr<tm1Bwo>/Pgr<tm1Bwo> PMID:18276762
- Runx3 (runt related transcription factor 3): Runx3<tm1Yg>/Runx3<tm1Yg> PMID:25605327
- Il6 (interleukin 6): Il6<tm1Mur>/Il6<tm1Mur> PMID:11018077; Il6<tm1Poli>/Il6<tm1Poli> PMID:8131749
- Foxn1 (forkhead box N1): Foxn1<nu>/Foxn1<nu> PMID:17202317
- Ostm1 (osteopetrosis associated transmembrane protein 1): Ostm1<om>/Ostm1<om> PMID:23160729
- Hfe (homeostatic iron regulator): Hfe<tm1Gfn>/Hfe<tm1Gfn> PMID:20976594
- Fig4 (FIG4 phosphoinositide 5-phosphatase): Fig4<plt1>/Fig4<plt1> PMID:23623387
- Zmpste24 (zinc metallopeptidase, STE24): Zmpste24<tm1Sgy>/Zmpste24<tm1Sgy> PMID:12235369
- Gas5 (growth arrest specific 5): Gas5<em1Gpt>/Gas5<+> PMID:33006314
- Ostf1 (osteoclast stimulating factor 1): Ostf1<tm1(NCOM)Cmhd>/Ostf1<tm1(NCOM)Cmhd> PMID:28936620
- Cd68 (CD68 antigen): Cd68<tm1Xfen>/Cd68<tm1Xfen> PMID:21991369
- Irak3 (interleukin-1 receptor-associated kinase 3): Irak3<tm1Flv>/Irak3<tm1Flv> PMID:15809356
- Cnot3 (CCR4-NOT transcription complex, subunit 3): Cnot3<tm1.1Tya>/Cnot3<+> PMID:24550297
- Prrx1 (paired related homeobox 1): Prrx1<tm1Bhr>/Prrx1<tm1Bhr> PMID:18198333
- cby (chubby): cby/cby PMID:3571949
- Iapp (islet amyloid polypeptide): Iapp<tm1Sgm>/Iapp<tm1Sgm> PMID:14970190; Iapp<tm1Sgm>/Iapp<+> PMID:14970190
- Lbr (lamin B receptor): Lbr<ic-J>/Lbr<ic-J> PMID:17403717
- Irs1 (insulin receptor substrate 1): Irs1<tm1Tka>/Irs1<tm1Tka> PMID:10749573
- Il10 (interleukin 10): Il10<tm1Cgn>/Il10<tm1Cgn> PMID:15362035
- Zfp467 (zinc finger protein 467): Zfp467<tm1.1(KOMP)Vlcg>/Zfp467<tm1.1(KOMP)Vlcg> PMID:33359894
- Runx2 (runt related transcription factor 2): Runx2<tm1Ldq>/Runx2<tm1Ldq> PMID:15007057; Runx2<tm1Ldq>/Runx2<+> PMID:15007057; Runx2<tm1Jals>/Runx2<tm1Jals> PMID:19028669
- Lrrk1 (leucine-rich repeat kinase 1): Lrrk1<tm1.1Smo>/Lrrk1<tm1.1Smo> PMID:23526378
- Ihh (Indian hedgehog): Ihh<tm1Amc>/Ihh<tm1Amc> PMID:10465785
- Mmp14 (matrix metallopeptidase 14 (membrane-inserted)): Mmp14<tm1Hbh>/Mmp14<tm1Hbh> PMID:10520996
- Hcst (hematopoietic cell signal transducer): Hcst<tm1.1Cln>/Hcst<tm1.1Cln> PMID:19251634
- Postn (periostin, osteoblast specific factor): Postn<tm1Sjc>/Postn<tm1Sjc> PMID:16314533
- Plcg2 (phospholipase C, gamma 2): Plcg2<tm1Jni>/Plcg2<tm1Jni> PMID:17053833
- Rassf2 (Ras association (RalGDS/AF-6) domain family member 2): Rassf2<tm1Dlim>/Rassf2<tm1Dlim> PMID:22227519
- Gcm2 (glial cells missing homolog 2): Gcm2<tm1Kry>/Gcm2<tm1Kry> PMID:10910362
- Mbtps2 (membrane-bound transcription factor peptidase, site 2): Mbtps2<em1Sapo>/Mbtps2<+> PMID:37797712
- Inpp4b (inositol polyphosphate-4-phosphatase, type II): Inpp4b<tm1.1Jva>/Inpp4b<tm1.1Jva> PMID:21982707
- Lmna (lamin A): Lmna<tm2Stw>/Lmna<tm2Stw> PMID:12748643
- Qrfpr (pyroglutamylated RFamide peptide receptor): Qrfpr<tm1Lex>/Qrfpr<tm1Lex> PMID:16382160
- Rin3 (Ras and Rab interactor 3): Rin3<tm1.1(KOMP)Vlcg>/Rin3<tm1.1(KOMP)Vlcg> PMID:33725152
- Ctsl (cathepsin L): Ctsl<tm1Alpk>/Ctsl<tm1Alpk> PMID:15154914; Ctsl<tm1Alpk>/Ctsl<+> PMID:15154914
- Pdk4 (pyruvate dehydrogenase kinase, isoenzyme 4): Pdk4<tm1Tok>/Pdk4<tm1Tok> PMID:21803180
- Clcn7 (chloride channel, voltage-sensitive 7): Clcn7<tm4.1Tjj>/Clcn7<tm4.1Tjj> PMID:20430974; Clcn7<tm1.1Mjec>/Clcn7<+> PMID:24185277
- Prkar1a (protein kinase, cAMP dependent regulatory, type I, alpha): Prkar1a<tm1.1Geno>/Prkar1a<+> PMID:27589370
- Pth (parathyroid hormone): Pth<tm1Dgo>/Pth<tm1Dgo> PMID:11994406
- Tnfsf14 (tumor necrosis factor (ligand) superfamily, member 14): Tnfsf14<tm1Kpf>/Tnfsf14<tm1Kpf> PMID:29178458
- Csf1 (colony stimulating factor 1 (macrophage)): Csf1<op>/Csf1<op> PMID:1262696; Csf1<tm1.2Sabw>/Csf1<tm1.2Sabw> PMID:21958845
- Pdia3 (protein disulfide isomerase associated 3): Pdia3<Gt(RST613)Byg>/Pdia3<+> PMID:20576531
- Csf1r (colony stimulating factor 1 receptor): Csf1r<tm1Ers>/Csf1r<tm1Ers> PMID:11756160
- Egr1 (early growth response 1): Egr1<tm1Jmi>/Egr1<tm1Jmi> PMID:10792003
- Tnfrsf11a (tumor necrosis factor receptor superfamily, member 11a, NFKB activator): Tnfrsf11a<del8>/Tnfrsf11a<del8> PMID:15355564; Tnfrsf11a<tm1.1Sral>/Tnfrsf11a<tm1.1Sral> PMID:33724536
- Thra (thyroid hormone receptor alpha): Thra<tm2Ven>/Thra<tm2Ven> PMID:11731613; Thra<tm2Jas>/Thra<tm2Jas> PMID:17327419; Thra<tm2Ven>/Thra<+> PMID:11731613; 1 more
- Col2a1 (collagen, type II, alpha 1): Col2a1<tm1Prc>/Col2a1<tm1Prc> PMID:11680679; Col2a1<Lpk>/Col2a1<+> PMID:22028304; Col2a1<tm1Dshh>/Col2a1<tm1Dshh> PMID:24475193
- Hivep3 (human immunodeficiency virus type I enhancer binding protein 3): Hivep3<tm1Glm>/Hivep3<tm1Glm> PMID:22573816
- Enpp1 (ectonucleotide pyrophosphatase/phosphodiesterase 1): Enpp1<tm1Gdg>/Enpp1<tm1Gdg> PMID:12817751
- Npy2r (neuropeptide Y receptor Y2): Npy2r<tm1.1Hhz>/Npy2r<tm1.1Hhz> PMID:11927618; Npy2r<tm1.1Hhz>/Npy2r<tm1.1Hhz> PMID:12861009
- Mmp9 (matrix metallopeptidase 9): Mmp9<tm1Tvu>/Mmp9<tm1Tvu> PMID:9590175
- Ltbp3 (latent transforming growth factor beta binding protein 3): Ltbp3<tm1Bdvc>/Ltbp3<tm1Bdvc> PMID:12379497
- Pcolce (procollagen C-endopeptidase enhancer protein): Pcolce<tm1Dgr>/Pcolce<tm1Dgr> PMID:16354695
- Fgfr3 (fibroblast growth factor receptor 3): Fgfr3<tm3.1Cxd>/Fgfr3<tm3.1Cxd> PMID:10587515; Fgfr3<tm2Schl>/Fgfr3<tm2Schl> PMID:17360456; Fgfr3<tm1Dor>/Fgfr3<tm1Dor> PMID:25852647; 1 more
- Wwox (WW domain-containing oxidoreductase): Wwox<tm1Ria>/Wwox<tm1Ria> PMID:18487609; Wwox<tm2.1Ria>/Wwox<tm2.1Ria> PMID:23254685
- Cldn18 (claudin 18): Cldn18<tm1Lex>/Cldn18<tm1Lex> PMID:23299504
- Mmp13 (matrix metallopeptidase 13): Mmp13<tm1.1Werb>/Mmp13<tm1.1Werb> PMID:15539485
- Zdhhc13 (zinc finger, DHHC domain containing 13): Zdhhc13<skc4>/Zdhhc13<skc4> PMID:20548961
- Tnfrsf11b (tumor necrosis factor receptor superfamily, member 11b (osteoprotegerin)): Tnfrsf11b<tm1Khs>/Tnfrsf11b<tm1Khs> PMID:9647741
- Il11 (interleukin 11): Il11<tm1Moto>/Il11<tm1Moto> PMID:36424386
- Nlrp3 (NLR family, pyrin domain containing 3): Nlrp3<tm3.1Hhf>/Nlrp3<+> PMID:22558291
- Cav1 (caveolin 1, caveolae protein): Cav1<tm1Mls>/Cav1<tm1Mls> PMID:16995819
- Dll3 (delta like canonical Notch ligand 3): Dll3<pu-J>/Dll3<pu-J>
- Ctsk (cathepsin K): Ctsk<tm1Vuo>/Ctsk<tm1Vuo> PMID:15664014; Ctsk<tm1Psa>/Ctsk<tm1Psa> PMID:9811821; Ctsk<tm1Mbs>/Ctsk<tm1Mbs> PMID:16753017
- Fgf23 (fibroblast growth factor 23): Fgf23<tm1Sliu>/Fgf23<tm1Sliu> PMID:16449303
- Ciita (class II transactivator): Ciita<tm1Wrth>/Ciita<tm1Wrth> PMID:24038328
- Sqstm1 (sequestosome 1): Sqstm1<tm1.1Sral>/Sqstm1<tm1.1Sral> PMID:21515589; Sqstm1<tm1Keta>/Sqstm1<tm1Keta> PMID:29555685
- Nfkb2 (nuclear factor of kappa light polypeptide gene enhancer in B cells 2, p49/p100): Nfkb2<Lym1>/Nfkb2<Lym1> PMID:18025196
- Satb2 (special AT-rich sequence binding protein 2): Satb2<tm1Rug>/Satb2<tm1Rug> PMID:16751105; Satb2<Mhdabap002>/Satb2<Mhdabap002> PMID:22527485
- Ebf2 (early B cell factor 2): Ebf2<tm1.1Ggc>/Ebf2<tm1.1Ggc> PMID:16326388
- Ghr (growth hormone receptor): Ghr<tm1Arge>/Ghr<tm1Arge> PMID:11133160
- Ccn2 (cellular communication network factor 2): Ccn2<tm1Mga>/Ccn2<+> PMID:20534727
- Chad (chondroadherin): Chad<tm1Gast>/Chad<tm1Gast> PMID:23755099
- Cyp19a1 (cytochrome P450, family 19, subfamily a, polypeptide 1): Cyp19a1<tm1Toda>/Cyp19a1<tm1Toda> PMID:11162635
- Inpp5d (inositol polyphosphate-5-phosphatase D): Inpp5d<tm1Rkh>/Inpp5d<tm1Rkh> PMID:12161749
- Lrp5 (low density lipoprotein receptor-related protein 5): Lrp5<tm1Grw>/Lrp5<tm1Grw> PMID:16293698; Lrp5<tm1Lex>/Lrp5<+> PMID:15537447; Lrp5<tm1Kry>/Lrp5<tm1Kry> PMID:11956231; 1 more
- Il6st (interleukin 6 signal transducer): Il6st<tm1Ern>/Il6st<tm1Ern> PMID:14755335; Il6st<tm1Kish>/Il6st<tm1Kish> PMID:14617570
- Ncor2 (nuclear receptor co-repressor 2): Ncor2<tm1Rev>/Ncor2<tm1Rev> PMID:24191050
- Acp5 (acid phosphatase 5, tartrate resistant): Acp5<tm1Ahdm>/Acp5<tm1Ahdm> PMID:8898228; Acp5<tm1Ahdm>/Acp5<+> PMID:8898228
- Akr1a1 (aldo-keto reductase family 1, member A1): Akr1a1<Gt(OST222400)Lex>/Akr1a1<Gt(OST222400)Lex> PMID:20410296
- Sparc (secreted acidic cysteine rich glycoprotein): Sparc<tm1Hwe>/Sparc<tm1Hwe> PMID:10749571
- Klf10 (Kruppel-like transcription factor 10): Klf10<tm1Sub>/Klf10<tm1Sub> PMID:16876494
- Ifitm5 (interferon induced transmembrane protein 5): Ifitm5<tm1Pmof>/Ifitm5<tm1Pmof> PMID:28880886; Ifitm5<em1Pmof>/Ifitm5<+> PMID:29174564
- Phospho1 (phosphatase, orphan 1): Phospho1<m1Jlm>/Phospho1<m1Jlm> PMID:20684022
- Tnfsf11 (tumor necrosis factor (ligand) superfamily, member 11): Tnfsf11<tm1.2Htaka>/Tnfsf11<tm1.2Htaka> PMID:21909105; Tnfsf11<tm1.2Htaka>/Tnfsf11<+> PMID:21909105; Tnfsf11<tles>/Tnfsf11<tles> PMID:22068587; 1 more
- Clec2d (C-type lectin domain family 2, member d): Clec2d<tm1.1Mgil>/Clec2d<tm1.1Mgil> PMID:18782774
- Tnf (tumor necrosis factor): Tnf<tm1Gkl>/Tnf<tm1Gkl> PMID:17266397
- Ano5 (anoctamin 5): Ano5<em1Huyi>/Ano5<em1Huyi> PMID:30712070
- Enam (enamelin): Enam<abte>/Enam<+> PMID:22813216
- Ibsp (integrin binding sialoprotein): Ibsp<tm1Jeau>/Ibsp<tm1Jeau> PMID:18458111
- Notch2 (notch 2): Notch2<tm2.2Ecan>/Notch2<+> PMID:28592489
- Cdc25a (cell division cycle 25A): Cdc25a<Gt(OST186277)Lex>/Cdc25a<+>
- Aktip (AKT interacting protein): Aktip<tm1a(EUCOMM)Hmgu>/Aktip<tm1a(EUCOMM)Hmgu> PMID:29635765
- Slc34a1 (solute carrier family 34 (sodium phosphate), member 1): Slc34a1<tm1Hten>/Slc34a1<tm1Hten> PMID:9560283
- Suco (SUN domain containing ossification factor): Suco<Gt(KST050)Byg>/Suco<Gt(KST050)Byg> PMID:20440000
- Gpr55 (G protein-coupled receptor 55): Gpr55<tm1.1Mijr>/Gpr55<tm1.1Mijr> PMID:19805329
- Thrb (thyroid hormone receptor beta): Thrb<tm1Olc>/Thrb<tm1Olc> PMID:17327419
- Snx10 (sorting nexin 10): Snx10<em1Ael>/Snx10<em1Ael> PMID:32278070; Snx10<em2Ael>/Snx10<em2Ael> PMID:32278070
- Ccr2 (C-C motif chemokine receptor 2): Ccr2<tm1Ifc>/Ccr2<tm1Ifc> PMID:19330010
- Idh2 (isocitrate dehydrogenase 2 (NADP+), mitochondrial): Idh2<tm1Jwpk>/Idh2<tm1Jwpk> PMID:29527922
- Abcb4 (ATP-binding cassette, sub-family B member 4): Abcb4<tm1Bor>/Abcb4<tm1Bor> PMID:23545228

Further genes annotated to more specific terms (149):
Idua Sfrp4 Npr3 Phex Gulp1 Fzd9 Serpinf1 Ager Rps6ka3 Lrp4 Tead3 Fos Sostdc1 Cnmd Dpp3 Ppib Tmem178 Gpr65 Tyrobp Naca Spry2 Tnni2 Prkaca Col1a2 Atp6v1h
Clec11a Cd40lg Mia3 Ccn3 Alpl Slc39a14 Itln1 Gata1 Fbn1 Cthrc1 Gnptab Atf4 Id1 Ank Lgals3 Mir338 Farp2 Son Mgp Wdr4 Adipoq P3h4 Nfe2 Acbd5 Apoe
Evc2 Pyy Slc39a13 Tmem263 Ptpre Nppc Plxna1 Itgb2 Nos3 Smurf1 Ly6a Sbno2 Slc5a2 Il20ra Mecom Gt(ROSA)26Sor Ccdc154 Zbtb40 Spp1 Pls3 Bbln Npffr2 Cd47 Cisd2 Src
Prdm5 Mir185 Ifngr1 Abhd5 Notch3 Spon1 Dmp1 Tshr Ackr1 Smpd3 Tent5a Gna11 Igf2 Cebpb Hgs Isg15 Nbr1 Sh3bp2 Jak1 Siglec15 Pparg Creb3l1 Mcph1 Xylt1 Chsy1
Mir188 Twsg1 Slc24a3 Eif4e3 Tle4 Gab2 Tob1 Htra1 Bmncr Ror2 Stim1 Acp2 Pax8 Dcstamp Agtr2 Galc Cst5 Slc10a7 Mitf Mfap2 Ptpn2 Pkd1 Stat1 Tmem119 Terc
Socs2 Cd40 Plekhm1 Slc5a1 Rab33b Selenow hydro Tm4sf19 Gsk3b Trpv5 Nfix Tmem18 Tars3 Bmp3 Itgb3 Kitl Casp3 Npr2 F2r Fndc5 Vcp Cxxc5 Pcdh7 Galnt3
